Organism: Mus musculus
Source: Mouse Genome Informatics, Mammalian Phenotype annotations of single-gene genotypes

Genes whose perturbation gives this phenotype (13):
- Foxc1 (forkhead box C1): Foxc1<tm1Blh>/Foxc1<tm1Blh> PMID:9635428
- Fgfrl1 (fibroblast growth factor receptor-like 1): Fgfrl1<tm1.1Ptew>/Fgfrl1<tm1.1Ptew> PMID:19383940
- Trps1 (transcriptional repressor GATA binding 1): Trps1<tm1.1Shiv>/Trps1<tm1.1Shiv> PMID:31130868
- Nkx3-2 (NK3 homeobox 2): Nkx3-2<tm1Bobh>/Nkx3-2<tm1Bobh> PMID:10449756
- Tmem107 (transmembrane protein 107): Tmem107<schlei>/Tmem107<schlei> PMID:22698544
- Runx2 (runt related transcription factor 2): Runx2<tm1Jals>/Runx2<tm1Jals> PMID:19028669
- Ptch1 (patched 1): Ptch1<dl>/Ptch1<dl> PMID:23897749; Ptch1<dl>/Ptch1<tm1Mps> PMID:23897749
- Mir140 (microRNA 140): Mir140<tm1.1Tkob>/Mir140<tm1.1Tkob> PMID:21576357
- Ski (ski proto-oncogene): Ski<tm1Cco>/Ski<tm1Cco> PMID:9284043
- Gli3 (GLI-Kruppel family member GLI3): Gli3<tm1Urt>/Gli3<tm1Urt> PMID:11978771
- Bmp7 (bone morphogenetic protein 7): Bmp7<tm1Kry>/Bmp7<tm1Kry> PMID:7590255
- Cdon (cell adhesion associated, oncogene regulated): Cdon<tm1Rsk>/Cdon<tm1Rsk> PMID:12620190; Cdon<tm2Rsk>/Cdon<tm2Rsk> PMID:12620190; Cdon<tm1Rsk>/Cdon<tm1Rsk> PMID:21183473
- Ltbp1 (latent transforming growth factor beta binding protein 1): Ltbp1<tm1Rawe>/Ltbp1<tm1Rawe> PMID:17950478

Further genes annotated to more specific terms (3):
- Crkl (Crk like proto-oncogene, adaptor protein)
- Mn1 (Mn1 proto-oncogene, transcriptional regulator)
- Memo1 (mediator of cell motility 1)

Phenotype: small basisphenoid bone
reduced size of part of the base of the cranium between the basioccipital and the presphenoid, which usually ossifies separately in the embryo or in the young, and becomes a part of the sphenoid in the adult; in many animals it persists as a separate bone between the basioccipital bone and the presphenoidal bone
Identifier: MP:0004462
Synonyms: decreased basisphenoid bone sze; reduced basisphenoid bone sze
Parent terms: is a abnormal basisphenoid bone morphology
Child terms with annotated genes: basisphenoid bone hypoplasia (4)
